Organism: Homo sapiens
Source: Alliance of Genome Resources disease annotations
Evidence codes: IAGP association of genotype and phenotype

Associated genes (6):
- KRT16 (keratin 16): implicated, IAGP PMID:7539673
- PKP1 (plakophilin 1): implicated, IAGP PMID:9326952
- KRT17 (keratin 17): implicated, IAGP PMID:7539673
- GJB6 (gap junction protein beta 6): implicated, IAGP PMID:11017065
- TP63 (tumor protein p63): implicated, IAGP PMID:22574117
- NECTIN1 (nectin cell adhesion molecule 1): implicated, IAGP PMID:10932188

Associated genes: implicated, IAGP (6):
- FOSL2 (FOS like 2, AP-1 transcription factor subunit)
- GRHL2 (grainyhead like transcription factor 2)
- GTPBP1 (GTP binding protein 1)
- RHOA (ras homolog family member A)
- UBA2 (ubiquitin like modifier activating enzyme 2)
- WNT10A (Wnt family member 10A)

Further genes annotated to more specific terms (106):
SMARCB1, MRE11, SNAP29, MTOR, EVC, NF1, KRT14, BMS1, GJA1, KAT6B, MED12, MAP2K1, EOGT, TP53, NF2, ITGA6, HSPA8, SLC18A1, HRAS, BIK, PIK3R5, ERCC2, KRT6A, FLNA, FN1,
VHL, KRAS, PCNA, PORCN, ITGB4, KRT85, CILK1, UBR1, BRAF, IFT122, WDR35, BMP4, BAX, TRAF6, PIGL, IFNG, EPAS1, HDAC4, VHLL, ATM, SETBP1, TSPEAR, RMRP, TP73, BAK1,
PRUNE1, HOXC13, LEF1, COL11A1, EDA, TSC1, KDF1, NFKBIA, MMP9, WDR19, COX7B, NME2P1, DLL4, RHEB, COQ6, KRT74, RHEBL1, ARHGAP29, EDARADD, NRAS, FIG4, BGLAP, CST6, IFT43, EIF4EBP1,
IKBKG, MAP2K2, KCTD1, TSC2, KREMEN1, IL6, MMP2, HSPA2, PNKP, MIMS1, NME1, EVC2, KRT6B, GNAQ, EDAR, NME2, MMP3, ATR, DOCK6, CTSC, IL2, VEGFA, CCND1, LZTR1, NME1-NME2,
SMARCAD1, RBPJ, CDH3, ARHGAP31, NOTCH1, IFT140

Disease: ectodermal dysplasia
A syndrome characterized by abnormal development in 2 or more ectodermal structures (hair, nails, teeth, and sweat glands) without other systemic findings.
Identifier: DOID:2121
Synonyms: ACC; anhidrotic ectodermal dysplasia; anhidrotic ectodermal dysplasias; anhydrotic ectodermal dysplasia; anhydrotic ectodermal dysplasias; aplasia cutis congenita
Parent terms: is a syndrome; is a Skin Abnormalities; is a Genetic Skin Diseases; is a Multiple Abnormalities
Child terms with annotated genes: pachyonychia congenita (4); cranioectodermal dysplasia (6); ADULT syndrome (1); Adams-Oliver syndrome (6); cardiofaciocutaneous syndrome (4); Ohdo syndrome (2); Rapp-Hodgkin syndrome (1); Yunis-Varon syndrome (1); junctional epidermolysis bullosa with pyloric atresia (2); cleft lip-palate-ectodermal dysplasia syndrome (1); EEC syndrome (2); Schinzel-Giedion syndrome (1); spondyloepimetaphyseal dysplasia with tracheal stenosis and ectodermal dysplasia (1); orofacial cleft 7 (1); nonsyndromic aplasia cutis congenita (1); BASAN syndrome (1); ankyloblepharon-ectodermal defects-cleft lip/palate syndrome (1); palmoplantar keratoderma and congenital alopecia 1 (1); dermatopathia pigmentosa reticularis (1); Marshall syndrome (1); Naegeli-Franceschetti-Jadassohn syndrome (1); scalp-ear-nipple syndrome (1); Schopf-Schulz-Passarge syndrome (1); ectodermal dysplasia, ectrodactyly, and macular dystrophy syndrome (1); ectodermal dysplasia 13 (1); pure hair and nail ectodermal dysplasia (3); ectodermal dysplasia 14 (1); oculoectodermal syndrome (1); photosensitive trichothiodystrophy 1 (1); linear skin defects with multiple congenital anomalies 2 (1); Ellis-Van Creveld syndrome (4); Clouston syndrome (1); Johanson-Blizzard syndrome (1); cartilage-hair hypoplasia (1); hypohidrotic ectodermal dysplasia (9); focal dermal hypoplasia (1); Papillon-Lefevre disease (1); Neurocutaneous Syndromes (53)
